# Usher syndrome type 1G

Organism: Xenopus tropicalis
Source: Alliance of Genome Resources disease annotations
Evidence codes: IEA electronic annotation

An Usher syndrome type 1 that has material basis in caused by homozygous or compound heterozygous mutation in the USH1G gene on chromosome 17q25.

Associated genes (1):
- ush1g (Usher syndrome 1G (autosomal recessive)): implicated via orthology, IEA based on USH1G (Hsa), Ush1g (Mmu)

Identifier: DOID:0110834
Synonyms: USH1G; Usher syndrome type IG
Parent terms: is a Usher syndrome type 1
